Set: Proteins Involved in Chronic Obstructive Pulmonary Disease
Species: Homo sapiens
Database: Enrichr library Elsevier Pathway Collection
Set type: genes taking part in a curated pathway
Resource: http://www.transgene.ru/disease-pathways/

Genes (170):
ABCC1, ADAM17, ADAM19, ADAM33, ADIPOQ, ADORA2A, ADORA2B, ADRB2, AGER, AKT1, BDNF, C5, CAMP, CASP3, CAT, CCL2, CCL3, CCL4, CCND1, CCR2, CCR5, CD14, CD40, CELA1, CHI3L1,
CLCA1, CLPTM1L, COL4A3, CRISPLD2, CRP, CSF2, CSF3, CTLA4, CTSB, CTSC, CTSG, CXCL1, CXCL10, CXCL8, CXCR1, CXCR2, CXCR3, CYP1A2, DEFA1, DEFA3, DEFB4A, EDN1, EGF, EGFR, EGR1,
EIF2AK2, ELANE, ELN, EPHX1, ERBB3, FGF10, FGF2, FGL2, FOXO3, FOXP3, FUT8, GSTM1, GSTP1, GSTT1, GZMA, GZMB, HCK, HDAC2, HDAC6, HES5, HEY2, HMGB1, HMOX1, HP, IFNG,
IL10, IL12A, IL13, IL17A, IL18, IL1B, IL25, IL27, IL32, IL4, IL5, IL6, INHBA, IREB2, LEP, LEPR, LGALS3, MAFB, MAPK8, MIF, MIR106B, MIR146A, MMP1, MMP12, MMP14,
MMP2, MMP3, MMP8, MMP9, MPO, MSR1, MUC1, MUC5AC, MUC5B, NAMPT, NFE2L2, NFKBIB, NGF, NOD2, NOS1, NOS2, NOS3, NOTCH1, NOXO1, NQO1, NTRK1, OGG1, PARP1, PDE4A, PDE4B,
PDE4D, PDE7A, PGF, PIGR, PIK3CD, PLAUR, PPARG, PRKCA, PTAFR, PTGS2, PTX3, S100A8, S100A9, SAA1, SERPINA1, SERPINA3, SERPINB1, SERPINE1, SERPINE2, SFTPD, SIRT1, SIRT2, SLC6A4, SLIT2, SLPI,
SOD3, SPP1, STAT1, TGFB1, TGFBR2, TIMP1, TLR2, TLR3, TLR4, TLR6, TNF, TNFSF13B, TRPA1, TRPC1, TRPC3, TRPV4, TSLP, TXN, ULBP1, VEGFA
